Organism: Homo sapiens
Source: Harmonizome dataset GO Biological Process Annotations 2025
Set type: biological process
Association: gene-biological process associations from curated gene annotations
Measurement: association by literature curation

Genes (12):
- ADSL (adenylosuccinate lyase)
- ADSS1 (adenylosuccinate synthase 1)
- ADSS2 (adenylosuccinate synthase 2)
- AMPD1 (adenosine monophosphate deaminase 1)
- AMPD2 (adenosine monophosphate deaminase 2)
- AMPD3 (adenosine monophosphate deaminase 3)
- ATIC (5-aminoimidazole-4-carboxamide ribonucleotide formyltransferase/IMP cyclohydrolase)
- GART (phosphoribosylglycinamide formyltransferase, phosphoribosylglycinamide synthetase, phosphoribosylaminoimidazole synthetase)
- GMPS (guanosine monophosphate synthase)
- NUDT2 (nudix hydrolase 2)
- PAICS (phosphoribosylaminoimidazole carboxylase and phosphoribosylaminoimidazolesuccinocarboxamide synthase)
- PFAS (phosphoribosylformylglycinamidine synthase)

Gene set: purine ribonucleoside monophosphate biosynthetic process
The chemical reactions and pathways resulting in the formation of purine ribonucleoside monophosphate, a compound consisting of a purine base linked to a ribose sugar esterified with phosphate on the sugar. (Gene Ontology, GO_0009168)
Link: http://amigo.geneontology.org/amigo/term/GO:0009168
